microRNA set: RP11-463C8.5
Species: Homo sapiens
Database: miEAA, NPInter mature

microRNAs (3):
hsa-miR-4458, hsa-miR-4500, hsa-miR-665
